# STT3B

Organism: Homo sapiens
Source: Harmonizome dataset Pathway Commons Protein-Protein Interactions
Set type: interacting protein
Association: protein-protein associations from low-throughput or high-throughput protein-protein interaction data
Measurement: association by data aggregation

STT3B, subunit of the oligosaccharyltransferase complex (catalytic). The protein encoded by this gene is a catalytic subunit of a protein complex that transfers oligosaccharides onto asparagine residues. Defects in this gene are a cause of congenital disorder of glycosylation Ix (CDG1X). [provided by RefSeq, Jun 2014] (NCBI Entrez Gene Database, 201595)

Genes (427):
FBN1, NIPSNAP1, SGPL1, DDX20, EXOSC9, ILF3, PSAP, LMNA, ARFGEF1, LPCAT1, LIMA1, NSDHL, SPTLC1, DNAJA1, RDH11, PTGES2, BUD13, ATP5F1A, TREML2, RDH13, SRSF7, VCP, SACM1L, TRAP1, GTF3C2,
VAT1, FASTKD5, THRAP3, CD276, NOP2, JUP, TBK1, MTDH, NUP88, PRKCD, PHGDH, ATAD3A, LMNB1, TM9SF4, CTNND1, SRPRB, LSR, TMX3, MTX1, PPAN, NCLN, OST4, ATP5F1C, YIPF3, CD109,
M6PR, RFC3, ECE1, ARL8B, CTNNA1, HUWE1, MED15, NPC1, PLA2G15, CTNNB1, TIMM50, CLU, SLC7A5, TRIM28, RPS15, TMED9, PLXNB2, PLOD2, COL5A1, PIKFYVE, IPO7, RPL3, CLN5, UBC, POFUT4,
SIAE, ZC3H18, EMD, MCM7, MAN2B1, NUP93, RAB11A, ATP5PB, A2M, HSD17B12, RAB2A, YME1L1, SNW1, CDK19, PCYOX1, TMEM161A, TUBB, CILK1, KPNA2, SCFD1, DSG1, HSPA1B, SDAD1, TNPO1, TOMM70,
RPN1, HEATR1, HSPD1, CIP2A, NUP210, APMAP, FKBP10, SEL1L, TPBG, SPNS1, GAA, EMC1, SEC22B, TMEM259, TFRC, RAI14, RUVBL1, SUMO2, PRKAR2A, TUBA1B, GFPT1, ARHGEF6, EYS, MBOAT7, GPAT4,
ASAH1, XPO5, BCAP31, MATR3, ABLIM3, RAB6A, AFG3L2, DNAJB12, SYNCRIP, SERPINA1, CCDC47, DDX21, GNPAT, DYNC1LI1, FARSA, PLP2, LTN1, GOLGA2, PIGR, UBE3C, PIGS, COLGALT1, MCM4, RPS19, ESYT2,
CAD, SCCPDH, ATP1A1, VAC14, SLC3A2, MDN1, ATR, ITGB1, DPP7, MED9, SNTB2, ATP2A2, NOP56, XPO1, CANX, PPP6C, COPB2, PTRH2, SLC39A14, TMCO1, POLR2A, ALDH3A2, SSR1, VPS37C, PTOV1,
DDB1, SUMF1, MED17, PGRMC1, PIGT, COPA, TM9SF3, TSPEAR, ACSL3, ATP5PO, ADD3, XRN2, TXNDC15, OSBPL8, FAF2, MED4, WDR43, UNC93B1, HLA-C, LAD1, RAB5B, AGPS, PLEC, HAX1, DDX51,
TUFM, LAMP1, CDIPT, LARP7, DDX3X, ATP6AP1, MED8, DTX3L, PIGN, ST6GAL2, GBA1, YWHAQ, CD44, NCEH1, ACSL1, MCM2, RBM39, TTC7A, TBCD, PKP3, DYNC1H1, COMT, GNS, ERO1A, MED13L,
SCARB1, ALG3, FKBP9, FANCD2, SETD3, RPL14, FOLR1, FBXO6, NOMO1, LAMC1, CSTF1, CNNM3, DKC1, PKP2, MED25, MED20, LMBR1, PLOD3, CAMK2G, SUN2, IGF2R, FAR1, TM9SF2, RAB8A, SPTLC2,
ANKHD1, P3H1, SCARB2, LNPEP, HSPA8, LRRC59, CYB5R3, NUP205, PGAM5, CTTN, LETM1, YWHAZ, ITGA5, GOLT1B, PRPF3, TUBA1C, YWHAB, CERS1, ACSL4, TBC1D15, DYNC1I2, MED12, MED23, NOP58, IRAK1,
TPP1, IQSEC1, BSG, YWHAE, CCNC, PPP1R12A, FIP1L1, ARHGEF7, HADHA, MED24, HSPA13, ATAD3B, HSP90AA1, SLC25A5, PYCR2, CORO1C, DPM1, NLRX1, WRNIP1, AIFM1, POLR2B, ZNF185, DYNC1LI2, CLPTM1, ATP5F1B,
CLPB, SRP72, HM13, PODXL2, YIPF5, DDOST, DNASE2, MED29, MAGT1, MYO1C, AHNAK, MIOS, SEC61A1, ITGAV, CRTAP, STING1, ATP1B3, UNC45A, LPGAT1, BTN2A1, NDUFS3, HECTD1, TOR1AIP1, MED27, RTN4,
RPN2, HSP90AB1, CYP51A1, ITGA3, P4HA1, ATP2B4, AKAP8L, HACD3, B3GNT1, MOGS, RAB7A, RAB5C, FDFT1, NCSTN, LAMP2, DYRK1B, GLUD1, ACP2, RSRC2, DHRS7B, SPAG5, MED16, STOM, PLOD1, TMX1,
CLPX, USP39, AUP1, ARFGEF2, MED14, ADGRE5, LMNB2, BTD, DHRS7, CAPRIN1, CTSD, HEXA, EPHX1, RAD23B, GCN1, SCAMP3, BCLAF1, RGS7, CACNA2D1, MCM6, MARCKS, PTPN1, SGSH, CLCC1, SURF4,
ABCC1, HYOU1, PGRMC2, JCAD, DHCR7, KLHDC2, RBM14, LZTS2, IPO8, GLMP, SMC1A, MED13, MON2, CLPTM1L, PPT1, TUBB4B, PRKDC, PSMC6, GUSB, CD36, LYN, UTP18, TRAFD1, TUBB4A, SIPA1L1,
GLMN, SRP68, AMFR, SCO2, RAB14, L1CAM, SUCLA2, MED26, LGALS3BP, ESYT1, RAB4A, NDUFS2, DNAJA2, MARVELD2, ADNP, GDPD1, SLC25A3, LRPPRC, YWHAG, COPB1, SMC3, STT3A, TRIP13, TTI1, LAMA5,
P4HTM, LMAN2

Link: http://www.ncbi.nlm.nih.gov/gene/201595
